Organism: Homo sapiens
Source: Harmonizome dataset GO Biological Process Annotations 2015
Set type: biological process

Genes (84):
LAMC2, GJB5, SPRR2A, AGPAT2, UGCG, KLK7, PTCH2, SATB1, GRHL1, CRABP2, POU3F2, IFT172, BTD, SPRR2D, CST6, KRT83, FOXN1, ATP2A2, SPRR3, KRTAP5-9, CALML5, PPARA, KRT2, FLOT2, CCN2,
NTF4, CDSN, SPRR2B, COL17A1, WAS, IGF1R, RBP2, INSR, SPRR2G, STS, SPRR2E, PTHLH, LCE2B, KPLCE, ELF3, LAMA3, EDA2R, ALDH3A2, CASP14, DCT, KRT32, PTCH1, KRT31, DSP, TGM5,
FABP5, SPRR2F, HOXB13, ATP2C1, SPRR1B, KRT17, NTF3, KRT85, POU2F3, KRT9, FGF7, KRT14, IFT88, SCEL, KLK5, EVPL, GAB1, ACER1, COL7A1, PLOD1, S100A7, BNC1, KDF1, TFDP1, LAMB3,
EDAR, ZNF750, KRT15, GRHL2, EMP1, KRT5, KRT16, SPRR1A, GRHL3

Gene set: epidermis development
The process whose specific outcome is the progression of the epidermis over time, from its formation to the mature structure. The epidermis is the outer epithelial layer of a plant or animal, it may be a single layer that produces an extracellular material (e.g. the cuticle of arthropods) or a complex stratified squamous epithelium, as in the case of many vertebrate species. (Gene Ontology, GO_0008544)
Link: http://amigo.geneontology.org/amigo/term/GO:0008544
